GO term: endocytic vesicle
Species: Saccharomyces cerevisiae S288C
Database: Gene Ontology annotations
Description: A membrane-bounded intracellular vesicle formed by invagination of the plasma membrane around an extracellular substance. Endocytic vesicles fuse with early endosomes to deliver the cargo for further sorting.
Identifier: GO:0030139
Synonyms: endocytotic transport vesicle; endocytotic vesicle
Parent terms: is a cytoplasmic vesicle
Child terms with annotated genes: endocytic vesicle membrane (4); clathrin-coated endocytic vesicle (5)
Aspect: cellular component
Evidence codes: IBA biological aspect of ancestor; IDA direct assay

Genes annotated directly (1):
- APL1 (Apl1p): located in, IDA PMID:22190733

Genes annotated directly: is active in, IBA (6):
- VPS21 (Rab family GTPase VPS21)
- SYP1 (Syp1p)
- MUK1 (guanine nucleotide exchange factor MUK1)
- YPT53 (Rab family GTPase YPT53)
- LAA1 (AP-1 complex accessory protein LAA1)
- VPS9 (guanine nucleotide exchange factor VPS9)

Further genes annotated to more specific terms (3):
APL3, APM4, APS2
